Disease: Abnormality of the menstrual cycle
Species: Homo sapiens
Database: DisGeNET, all sources
UMLS: C4025888
Class: Finding

Score 0.1 to 0.3 (11):
ATP7B, CYP11B1, HSD3B2, POR, WAS, WIPF1, GFI1B, NBEAL2, AGGF1, CDH23, EHMT1
